cerebellar ataxia type 43
Homo sapiens, Alliance of Genome Resources disease annotations

An autosomal dominant cerebellar ataxia characterized by adult-onset, slowly progressive, gait and limb ataxia, often associated with peripheral neuropathy typically affecting the motor system that has material basis in heterozygous mutation in MME on chromosome 3q25.2.

Identifier: DOID:0111745
Synonyms: SCA43; spinocerebellar ataxia 43
Parent terms: is a autosomal dominant cerebellar ataxia
Evidence codes: IAGP association of genotype and phenotype

Associated genes (1):
- MME (membrane metalloendopeptidase): implicated, IAGP
